# WP116 Hedgehog Signaling Pathway

Organism: Mus musculus
Source: miEAA, miRWalk Pathways mature

microRNAs (20):
- mmu-miR-326-3p
- mmu-miR-466h-5p
- mmu-miR-34b-5p
- mmu-miR-297a-5p
- mmu-miR-15a-5p
- mmu-miR-425-5p
- mmu-miR-340-5p
- mmu-miR-17-5p
- mmu-miR-206-3p
- mmu-miR-24-3p
- mmu-miR-181a-5p
- mmu-miR-122-5p
- mmu-miR-301b-3p
- mmu-miR-125b-5p
- mmu-miR-9-5p
- mmu-miR-190a-5p
- mmu-miR-199b-3p
- mmu-miR-758-3p
- mmu-miR-324-5p
- mmu-miR-30e-5p
